Autosomal recessive inheritance (part 8 of 9)
Homo sapiens, Human Phenotype Ontology gene annotations

A mode of inheritance that is observed for traits related to a gene encoded on one of the autosomes (i.e., the human chromosomes 1-22) in which a trait manifests in individuals with two pathogenic alleles, either homozygotes (two copies of the same mutant allele) or compound heterozygotes (whereby each copy of a gene has a distinct mutant allele).

Identifier: HP:0000007
Synonyms: Autosomal recessive; biallelic_autosomal
Parent terms: is a Mendelian inheritance

Genes with this phenotype in their diseases, continued:
- SLC22A5: systemic primary carnitine deficiency disease (OMIM:212140)
- CFAP57: spermatogenic failure 95 (OMIM:620917)
- GJB6: autosomal recessive nonsyndromic hearing loss 1B (OMIM:612645); autosomal recessive nonsyndromic hearing loss 1A (OMIM:220290)
- RAB3GAP1: Warburg micro syndrome 1 (OMIM:600118); Martsolf Syndrome 2 (OMIM:619420)
- CDH11: Elsahy-Waters syndrome (OMIM:211380)
- MAL: leukodystrophy, hypomyelinating, 28 (OMIM:620978)
- NDUFB7: mitochondrial complex I deficiency, nuclear type 39 (OMIM:620135)
- HSPG2: Silverman-Handmaker type dyssegmental dysplasia (OMIM:224410); Schwartz-Jampel syndrome type 1 (OMIM:255800)
- DGKE: immunoglobulin-mediated membranoproliferative glomerulonephritis (OMIM:615008)
- DAAM2: nephrotic syndrome, type 24 (OMIM:619263)
- ACADS: short chain acyl-CoA dehydrogenase deficiency (OMIM:201470)
- QRSL1: combined oxidative phosphorylation deficiency 40 (OMIM:618835)
- COX11: mitochondrial complex IV deficiency, nuclear type 23 (OMIM:620275)
- KIF1C: spastic ataxia 2 (OMIM:611302)
- CENPF: Stromme syndrome (OMIM:243605)
- SLC11A2: microcytic anemia with liver iron overload (OMIM:206100)
- ZSWIM7: spermatogenic failure 71 (OMIM:619831); ovarian dysgenesis 10 (OMIM:619834)
- TOR1AIP1: autosomal recessive limb-girdle muscular dystrophy type 2Y (OMIM:617072)
- BCKDHB: maple syrup urine disease type 1B (OMIM:620698)
- ALMS1: Alstrom syndrome (OMIM:203800)
- ITGA3 (integrin subunit alpha 3): epidermolysis bullosa, junctional 7, with interstitial lung disease and nephrotic syndrome (OMIM:614748)
- SLC44A1: neurodegeneration, childhood-onset, with ataxia, tremor, optic atrophy, and cognitive decline (OMIM:618868)
- TP53RK: Galloway-Mowat syndrome 4 (OMIM:617730)
- RARS1: leukodystrophy, hypomyelinating, 9 (OMIM:616140)
- PRX: Charcot-Marie-Tooth disease type 3 (OMIM:145900); Charcot-Marie-Tooth disease type 4F (OMIM:614895)
- GJB3: autosomal recessive nonsyndromic hearing loss 1A (OMIM:220290); erythrokeratodermia variabilis et progressiva 1 (OMIM:133200)
- GDF6: Leber congenital amaurosis 17 (OMIM:615360)
- CDH2: Attention Deficit-Hyperactivity Disorder 8 (OMIM:619957)
- PROKR2: hypogonadotropic hypogonadism 7 with or without anosmia (OMIM:146110)
- COL9A2 (collagen type IX alpha 2 chain): Stickler syndrome, type 5 (OMIM:614284)
- ZNF408: retinitis pigmentosa 72 (OMIM:616469)
- PNKP: microcephaly, seizures, and developmental delay (OMIM:613402); ataxia - oculomotor apraxia type 4 (OMIM:616267); Charcot-Marie-Tooth disease type 2B2 (OMIM:605589)
- CENPT (centromere protein T): short stature and microcephaly with genital anomalies (OMIM:618702)
- CLDN19: renal hypomagnesemia 5 with ocular involvement (OMIM:248190)
- POLR1C: leukodystrophy, hypomyelinating, 11 (OMIM:616494); Treacher Collins syndrome 3 (OMIM:248390)
- DCTN1: amyotrophic lateral sclerosis type 1 (OMIM:105400)
- PPP1R15B: microcephaly, short stature, and impaired glucose metabolism 2 (OMIM:616817)
- GOLGA2: developmental delay with hypotonia, myopathy, and brain abnormalities (OMIM:620240)
- SLC2A10: arterial tortuosity syndrome (OMIM:208050)
- PDX1: pancreatic agenesis 1 (OMIM:260370)
- AMPD3: erythrocyte AMP deaminase deficiency (OMIM:612874)
- DCXR: pentosuria (OMIM:260800)
- FLG: autosomal dominant ichthyosis vulgaris (OMIM:146700)
- COL17A1: junctional epidermolysis bullosa, non-Herlitz type (OMIM:226650); epidermolysis bullosa, junctional 4, intermediate (OMIM:619787)
- FARSB: Rajab interstitial lung disease with brain calcifications 1 (OMIM:613658)
- GPR156: hearing loss, autosomal recessive 121 (OMIM:620551)
- JUP: Naxos disease (OMIM:601214)
- NUP62: familial infantile bilateral striatal necrosis (OMIM:271930)
- TMC6: epidermodysplasia verruciformis, susceptibility to, 1 (OMIM:226400)
- AP1G1: Usmani-Riazuddin syndrome, autosomal recessive (OMIM:619548)
- GAN (gigaxonin): giant axonal neuropathy 1 (OMIM:256850)
- AXIN1: craniometadiaphyseal osteosclerosis with hip dysplasia (OMIM:620558)
- ESAM: neurodevelopmental disorder with intracranial hemorrhage, seizures, and spasticity (OMIM:620371)
- GPR179: congenital stationary night blindness 1E (OMIM:614565)
- EYS: retinitis pigmentosa 25 (OMIM:602772)
- SACS: Charlevoix-Saguenay spastic ataxia (OMIM:270550)
- ABCC2: Dubin-Johnson syndrome (OMIM:237500)
- NEB: arthrogryposis multiplex congenita-6 (OMIM:619334); nemaline myopathy 2 (OMIM:256030)
- AHSG: alopecia-intellectual disability syndrome 1 (OMIM:203650)
- CSPP1: Joubert syndrome 21 (OMIM:615636)
- MSH2: mismatch repair cancer syndrome 2 (OMIM:619096)
- BUD13: achalasia-progeroid syndrome (OMIM:621123)
- TXN2: combined oxidative phosphorylation deficiency 29 (OMIM:616811)
- MRPS7: combined oxidative phosphorylation deficiency 34 (OMIM:617872)
- FADD (Fas associated via death domain): FADD-related immunodeficiency (OMIM:613759)
- CEP164: nephronophthisis 15 (OMIM:614845)
- GFM1: hepatoencephalopathy due to combined oxidative phosphorylation defect type 1 (OMIM:609060)
- ZNF699: DEGCAGS syndrome (OMIM:619488)
- MRPS22: hypotonia with lactic acidemia and hyperammonemia (OMIM:611719); ovarian dysgenesis 7 (OMIM:618117)
- TPP1: autosomal recessive spinocerebellar ataxia 7 (OMIM:609270); neuronal ceroid lipofuscinosis 2 (OMIM:204500)
- NAGA: alpha-N-acetylgalactosaminidase deficiency type 1 (OMIM:609241); alpha-N-acetylgalactosaminidase deficiency type 2 (OMIM:609242)
- APOLD1: bleeding disorder, vascular-type (OMIM:620715)
- FZD6: nonsyndromic congenital nail disorder 1 (OMIM:161050)
- CYP11B1: congenital adrenal hyperplasia due to 11-beta-hydroxylase deficiency (OMIM:202010)
- GFI1B: platelet-type bleeding disorder 17 (OMIM:187900)
- AARS2: leukoencephalopathy, progressive, with ovarian failure (OMIM:615889); combined oxidative phosphorylation defect type 8 (OMIM:614096)
- FAM177A1: neurodevelopmental disorder with white matter abnormalities and gait disturbance (OMIM:621152)
- SCNN1A: pseudohypoaldosteronism, type IB1, autosomal recessive (OMIM:264350)
- STN1: cerebroretinal microangiopathy with calcifications and cysts 2 (OMIM:617341)
- NRCAM (neuronal cell adhesion molecule): neurodevelopmental disorder with neuromuscular and skeletal abnormalities (OMIM:619833)
- GZF1: joint laxity, short stature, and myopia (OMIM:617662)
- TIMM50: 3-methylglutaconic aciduria type 9 (OMIM:617698)
- WDR19: Senior-Loken syndrome 8 (OMIM:616307); cranioectodermal dysplasia 4 (OMIM:614378); asphyxiating thoracic dystrophy 5 (OMIM:614376); 2 more
- MDH2: developmental and epileptic encephalopathy, 51 (OMIM:617339)
- PIK3R5: ataxia with oculomotor apraxia type 3 (OMIM:615217)
- PLAA: neurodevelopmental disorder with progressive microcephaly, spasticity, and brain anomalies (OMIM:617527)
- F13A1: factor XIII, A subunit, deficiency of (OMIM:613225)
- PLOD1: Ehlers-Danlos syndrome, kyphoscoliotic type 1 (OMIM:225400)
- ODAD1: primary ciliary dyskinesia 20 (OMIM:615067)
- FAAP100: Fanconi anemia complementation group X (OMIM:621258)
- SLC1A4 (solute carrier family 1 member 4): spastic tetraplegia-thin corpus callosum-progressive postnatal microcephaly syndrome (OMIM:616657)
- NME5: ciliary dyskinesia, primary, 48, without situs inversus (OMIM:620032)
- SLC5A5 (solute carrier family 5 member 5): thyroid dyshormonogenesis 1 (OMIM:274400)
- LINS1: intellectual developmental disorder, autosomal recessive 27 (OMIM:614340)
- ACKR3: oculomotor-abducens synkinesis (OMIM:619215)
- RALGAPA1: neurodevelopmental disorder with hypotonia, neonatal respiratory insufficiency, and thermodysregulation (OMIM:618797)
- GTPBP3: combined oxidative phosphorylation defect type 23 (OMIM:616198)
- SPTA1 (spectrin alpha, erythrocytic 1): hereditary spherocytosis type 3 (OMIM:270970); pyropoikilocytosis, hereditary (OMIM:266140)
- FIG4: Yunis-Varon syndrome (OMIM:216340); bilateral parasagittal parieto-occipital polymicrogyria (OMIM:612691); Charcot-Marie-Tooth disease type 4J (OMIM:611228)
- LTBP2: Weill-Marchesani syndrome 3 (OMIM:614819); Glaucoma 3, Primary Infantile, B (OMIM:600975); microspherophakia and/or megalocornea, with ectopia lentis and with or without secondary glaucoma (OMIM:251750); 1 more
- ANKLE2: microcephaly 16, primary, autosomal recessive (OMIM:616681)
- CHIT1: CHITOTRIOSIDASE DEFICIENCY (OMIM:614122)
- FOXE3: cataract 34 multiple types (OMIM:612968); congenital primary aphakia (OMIM:610256)
- FLAD1: myopathy with abnormal lipid metabolism (OMIM:255100)
- SLC25A36: hyperinsulinemic hypoglycemia, familial, 8 (OMIM:620211)
- FGF5 (fibroblast growth factor 5): trichomegaly (OMIM:190330)
- BBS12 (Bardet-Biedl syndrome 12): Bardet-Biedl syndrome 12 (OMIM:615989)
- ERLIN2: spastic paraplegia 18b, autosomal recessive (OMIM:611225)
- BPGM: hemolytic anemia due to diphosphoglycerate mutase deficiency (OMIM:222800)
- CDIN1: congenital dyserythropoietic anemia type type 1B (OMIM:615631)
- SLC25A10 (solute carrier family 25 member 10): mitochondrial DNA depletion syndrome 19 (OMIM:618972)
- SCUBE3: short stature, facial dysmorphism, and skeletal anomalies with or without cardiac anomalies 2 (OMIM:619184)
- MSRB3: autosomal recessive nonsyndromic hearing loss 74 (OMIM:613718)
- FANCC: Fanconi anemia complementation group C (OMIM:227645)
- LMOD2: cardiomyopathy, dilated, 2G (OMIM:619897)
- THOC6: THOC6-related developmental delay-microcephaly-facial dysmorphism syndrome (OMIM:613680)
- RIMS2: cone-rod synaptic disorder syndrome, congenital nonprogressive (OMIM:618970)
- PAM16: autosomal recessive spondylometaphyseal dysplasia, Megarbane type (OMIM:613320)
- CISD2: Wolfram syndrome 2 (OMIM:604928)
- DPY19L2: spermatogenic failure 9 (OMIM:613958)
- SLC25A3: cardiomyopathy-hypotonia-lactic acidosis syndrome (OMIM:610773)
- RGR: retinitis pigmentosa 44 (OMIM:613769)
- VWF: von Willebrand disease 3 (OMIM:277480); von Willebrand disease 2 (OMIM:613554)
- SPACA1: spermatogenic failure 85 (OMIM:620490)
- ITPR1: aniridia-cerebellar ataxia-intellectual disability syndrome (OMIM:206700)
- FCSK: congenital disorder of glycosylation with defective fucosylation 2 (OMIM:618324)
- NCAPD2 (non-SMC condensin I complex subunit D2): microcephaly 21, primary, autosomal recessive (OMIM:617983)
- ACADM: medium chain acyl-CoA dehydrogenase deficiency (OMIM:201450)
- MASP2: immunodeficiency due to MASP-2 deficiency (OMIM:613791)
- ADRB3: inherited obesity (OMIM:601665)
- NOS1AP: nephrotic syndrome, type 22 (OMIM:619155)
- KCNJ11: hyperinsulinemic hypoglycemia, familial, 2 (OMIM:601820)
- UNC13A: neurodevelopmental disorder with hypotonia, epilepsy, and absent speech (OMIM:621455)
- DHRS3: craniosynostosis-scoliosis syndrome (OMIM:621499)
- ALDOA: glycogen storage disease due to aldolase A deficiency (OMIM:611881)
- SHOC1: spermatogenic failure 75 (OMIM:619949)
- FYCO1: cataract 18 (OMIM:610019)
- MEFV: autosomal recessive familial Mediterranean fever (OMIM:249100)
- CD79A: agammaglobulinemia 3, autosomal recessive (OMIM:613501)
- RLBP1: fundus albipunctatus (OMIM:136880); Newfoundland cone-rod dystrophy (OMIM:607476); Bothnia retinal dystrophy (OMIM:607475)
- MVK (mevalonate kinase): mevalonic aciduria (OMIM:610377); hyperimmunoglobulinemia D with periodic fever (OMIM:260920)
- BRDT: spermatogenic failure 21 (OMIM:617644)
- HNMT: intellectual developmental disorder, autosomal recessive 51 (OMIM:616739)
- TRU-TCA1-1: thyroid hormone metabolism, abnormal, 3 (OMIM:620198)
- OCA2: oculocutaneous albinism type 2 (OMIM:203200)
- KRT85: ectodermal dysplasia 4, hair/nail type (OMIM:602032)
- FRMD4A: severe intellectual disability-corpus callosum agenesis-facial dysmorphism-cerebellar ataxia syndrome (OMIM:616819)
- NDUFA2: mitochondrial complex I deficiency, nuclear type 13 (OMIM:618235)
- MESD: osteogenesis imperfecta, type 20 (OMIM:618644)
- LIMS2: autosomal recessive limb-girdle muscular dystrophy type 2W (OMIM:616827)
- B4GALT1: (OMIM:620364); B4GALT1-congenital disorder of glycosylation (OMIM:607091)
- CFAP206: spermatogenic failure 102 (OMIM:621387)
- LSM7: leukodystrophy and cerebellar atrophy (OMIM:621191)
- FDFT1: squalene synthase deficiency (OMIM:618156)
- PIDD1 (p53-induced death domain protein 1): intellectual developmental disorder, autosomal recessive 75, with neuropsychiatric features and variant lissencephaly (OMIM:619827)
- KIF14: lethal fetal cerebrorenogenitourinary agenesis/hypoplasia syndrome (OMIM:616258); microcephaly 20, primary, autosomal recessive (OMIM:617914)
- COXFA4: mitochondrial complex IV deficiency, nuclear type 21 (OMIM:619065)
- LPIN2: Majeed syndrome (OMIM:609628)
- CTDP1: congenital cataracts-facial dysmorphism-neuropathy syndrome (OMIM:604168)
- SLC6A3: classic dopamine transporter deficiency syndrome (OMIM:613135)
- THUMPD1: neurodevelopmental disorder with speech delay and variable ocular anomalies (OMIM:619989)
- ABHD12: PHARC syndrome (OMIM:612674)
- SYNE4: autosomal recessive nonsyndromic hearing loss 76 (OMIM:615540)
- FRAS1 (Fraser extracellular matrix complex subunit 1): Fraser syndrome 1 (OMIM:219000)
- SLC38A3 (solute carrier family 38 member 3): developmental and epileptic encephalopathy 102 (OMIM:619881)
- AMBN: amelogenesis imperfecta type 1F (OMIM:616270)
- UQCRH: mitochondrial complex III deficiency, nuclear type 11 (OMIM:620137)
- IKZF2: immunodysregulation with variable immunodeficiency and autoimmunity (OMIM:621233)
- FERRY3: intellectual developmental disorder, autosomal recessive 66 (OMIM:618221)
- RSPH9: primary ciliary dyskinesia 12 (OMIM:612650)
- DEPDC5: developmental and epileptic encephalopathy 111 (OMIM:620504)
- B9D1: Meckel syndrome, type 9 (OMIM:614209); Joubert syndrome 27 (OMIM:617120)
- FAM20A: amelogenesis imperfecta type 1G (OMIM:204690)
- DDX11: Warsaw breakage syndrome (OMIM:613398)
- ARL2BP: retinitis pigmentosa with or without situs inversus (OMIM:615434)
- PTS: BH4-deficient hyperphenylalaninemia A (OMIM:261640)
- PEX3: peroxisome biogenesis disorder 10B (OMIM:617370); peroxisome biogenesis disorder 10A (Zellweger) (OMIM:614882)
- FAT4: Hennekam lymphangiectasia-lymphedema syndrome 2 (OMIM:616006); van Maldergem syndrome 2 (OMIM:615546)
- IFNGR1: immunodeficiency 27A (OMIM:209950)
- ELP1: Riley-Day syndrome (OMIM:223900); medulloblastoma (OMIM:155255)
- PROM1: retinitis pigmentosa 41 (OMIM:612095); cone-rod dystrophy 12 (OMIM:612657)
- CANT1: multiple epiphyseal dysplasia 7 (OMIM:617719); Desbuquois dysplasia 1 (OMIM:251450)
- TGM5: acral peeling skin syndrome (OMIM:609796)
- PSAP: combined PSAP deficiency (OMIM:611721); Krabbe disease due to saposin A deficiency (OMIM:611722); metachromatic leukodystrophy due to saposin B deficiency (OMIM:249900); 1 more
- SLC12A6: agenesis of the corpus callosum with peripheral neuropathy (OMIM:218000)
- AMPD2: pontocerebellar hypoplasia type 9 (OMIM:615809); hereditary spastic paraplegia 63 (OMIM:615686)
- NCAPH: microcephaly 23, primary, autosomal recessive (OMIM:617985)
- TYR: oculocutaneous albinism type 1A (OMIM:203100); oculocutaneous albinism type 1B (OMIM:606952)
- COQ9: encephalopathy-hypertrophic cardiomyopathy-renal tubular disease syndrome (OMIM:614654)
- HACD1: congenital myopathy 11 (OMIM:619967)
- PRODH: hyperprolinemia type 1 (OMIM:239500)
- ABCA1: Tangier disease (OMIM:205400)
- LRAT: Leber congenital amaurosis 14 (OMIM:613341); retinitis pigmentosa (OMIM:268000)
- GLRX5: spasticity-ataxia-gait anomalies syndrome (OMIM:616859); sideroblastic anemia 3 (OMIM:616860)
- GALM: galactosemia 4 (OMIM:618881)
- COX18: Charcot-Marie-tooth disease axonal type 2MM (OMIM:621488); mitochondrial complex IV deficiency nuclear type 25 (OMIM:621487)
- SLC25A21: mitochondrial DNA depletion syndrome 18 (OMIM:618811)
- HTRA1: cerebral arteriopathy, autosomal recessive, with subcortical infarcts and leukoencephalopathy 2 (OMIM:600142)
- MTR: methylcobalamin deficiency type cblG (OMIM:250940); Folate-Sensitive Neural Tube Defects (OMIM:601634)
- HERC2: developmental delay with autism spectrum disorder and gait instability (OMIM:615516)
- PLCB3 (phospholipase C beta 3): spondylometaphyseal dysplasia with corneal dystrophy (OMIM:618961)
- RSPO2: tetraamelia syndrome 2 (OMIM:618021); Humerofemoral Hypoplasia with Radiotibial Ray Deficiency (OMIM:618022)
- TEX15: spermatogenic failure 25 (OMIM:617960)
- CIDEC: CIDEC-related familial partial lipodystrophy (OMIM:615238)
- RAB3GAP2: Martsolf syndrome 1 (OMIM:212720); Warburg micro syndrome 2 (OMIM:614225)
- MTFMT: nuclear type mitochondrial complex I deficiency 27 (OMIM:618248); combined oxidative phosphorylation defect type 15 (OMIM:614947)
- MNS1 (meiosis specific nuclear structural 1): heterotaxy, visceral, 9, autosomal, with male infertility (OMIM:618948)
- RPGRIP1L: Meckel syndrome, type 5 (OMIM:611561); Joubert syndrome 7 (OMIM:611560); COACH Syndrome 3 (OMIM:619113)
- GFRA1: renal hypodysplasia/aplasia 4 (OMIM:619887)
- IFT43: short-rib thoracic dysplasia 18 with polydactyly (OMIM:617866); retinitis pigmentosa 81 (OMIM:617871); cranioectodermal dysplasia 3 (OMIM:614099)
- NOP10: Cataracts, Hearing Impairment, Nephrotic Syndrome, and Enterocolitis 2 (OMIM:620425); dyskeratosis congenita, autosomal recessive 1 (OMIM:224230)
- CYC1: mitochondrial complex III deficiency nuclear type 6 (OMIM:615453)
- CEP295: Seckel syndrome 11 (OMIM:620767)
- WRN: Werner syndrome (OMIM:277700)
- KY: myofibrillar myopathy 7 (OMIM:617114)
- CD151: epidermolysis bullosa simplex 7, with nephropathy and deafness (OMIM:609057)
- PIEZO1: lymphatic malformation 6 (OMIM:616843)
- CATSPER1: spermatogenic failure 7 (OMIM:612997)
- CDC6 (cell division cycle 6): Meier-Gorlin syndrome 5 (OMIM:613805)
- NDUFS4: mitochondrial complex I deficiency, nuclear type 1 (OMIM:252010)
- DOLK: DK1-congenital disorder of glycosylation (OMIM:610768)
- MKKS (MKKS centrosomal shuttling protein): McKusick-Kaufman syndrome (OMIM:236700); Bardet-Biedl syndrome 6 (OMIM:605231)
- EXOSC8: pontocerebellar hypoplasia, type 1C (OMIM:616081)
- FASTKD2: combined oxidative phosphorylation deficiency 44 (OMIM:618855); mitochondrial complex IV deficiency, nuclear type 1 (OMIM:220110)
- RAD50: Nijmegen breakage syndrome-like disorder (OMIM:613078)
- PDE6D: Joubert syndrome 22 (OMIM:615665)
- SLC25A4: mitochondrial DNA depletion syndrome 12B (cardiomyopathic type), autosomal recessive (OMIM:615418)
- AICDA: hyper-IgM syndrome type 2 (OMIM:605258)
- M1AP: spermatogenic failure 48 (OMIM:619108)
- KHK: essential fructosuria (OMIM:229800)
- GOSR2: muscular dystrophy, congenital, with or without seizures (OMIM:620166); progressive myoclonic epilepsy type 6 (OMIM:614018)
- KASH5: Primary Ovarian Insufficiency 22 (OMIM:620548); spermatogenic failure 88 (OMIM:620547)
- LARGE1: muscular dystrophy-dystroglycanopathy type B6 (OMIM:608840); muscular dystrophy-dystroglycanopathy (congenital with brain and eye anomalies), type A6 (OMIM:613154); muscular dystrophy-dystroglycanopathy (congenital with brain and eye anomalies), type A1 (OMIM:236670)
- STAT5B: growth hormone insensitivity with immune dysregulation 1, autosomal recessive (OMIM:245590)
- EOGT: Adams-Oliver syndrome 4 (OMIM:615297)
- PIGH: glycosylphosphatidylinositol biosynthesis defect 17 (OMIM:618010)
- DLAT: pyruvate dehydrogenase E2 deficiency (OMIM:245348)
- SYCP2L: premature ovarian failure 24 (OMIM:620840)
- NAGLU: mucopolysaccharidosis type 3B (OMIM:252920)
- RAB34: orofaciodigital syndrome 20 (OMIM:620718)
- SLC52A2: Brown-Vialetto-van Laere syndrome 2 (OMIM:614707)
- THSD1 (thrombospondin type 1 domain containing 1): lymphatic malformation 13 (OMIM:620244)
- MRPS23: combined oxidative phosphorylation deficiency 46 (OMIM:618952)
- PAX3: Waardenburg syndrome type 3 (OMIM:148820)
- EPO: Diamond-Blackfan anemia-like (OMIM:617911)
- ANKS6: nephronophthisis 16 (OMIM:615382)
- CIROZ: visceral heterotaxy 14 (OMIM:621080)
- KCNQ1: Jervell and Lange-Nielsen syndrome 1 (OMIM:220400)
- SERPINB7: palmoplantar keratoderma, Nagashima type (OMIM:615598)
- SLC26A1: nephrolithiasis susceptibility caused by SLC26A1 (OMIM:167030); hypersulfaturia (OMIM:620372)
- VPS13A: VPS13A-related neurodegenerative disease (OMIM:200150)
- CACNA2D2 (calcium voltage-gated channel auxiliary subunit alpha2delta 2): cerebellar atrophy with seizures and variable developmental delay (OMIM:618501)
- HTRA2: 3-methylglutaconic aciduria type 8 (OMIM:617248)
- PGAM2: glycogen storage disease due to phosphoglycerate mutase deficiency (OMIM:261670)
- SPAG1: primary ciliary dyskinesia 28 (OMIM:615505)
- CFD: recurrent Neisseria infections due to factor D deficiency (OMIM:613912)
- PIEZO2: arthrogryposis, distal, with impaired proprioception and touch (OMIM:617146)
- SELENBP1 (selenium binding protein 1): extraoral halitosis due to methanethiol oxidase deficiency (OMIM:618148)
- RNF168: RIDDLE syndrome (OMIM:611943)
- CIBAR1: polydactyly, postaxial, type A9 (OMIM:618219)
- PFKM: glycogen storage disease VII (OMIM:232800)
- XPNPEP3: nephronophthisis-like nephropathy 1 (OMIM:613159)
- VWA1: neuronopathy, distal hereditary motor, autosomal recessive 7 (OMIM:619216)
- TMEM237: Joubert syndrome 14 (OMIM:614424)
- DYSF: autosomal recessive limb-girdle muscular dystrophy type 2B (OMIM:253601); distal myopathy with anterior tibial onset (OMIM:606768); Miyoshi muscular dystrophy 1 (OMIM:254130)
- BHLHA9 (basic helix-loop-helix family member a9): mesoaxial synostotic syndactyly with phalangeal reduction (OMIM:609432); Camptosynpolydactyly, complex (OMIM:607539)
- DALRD3: developmental and epileptic encephalopathy, 86 (OMIM:618910)
- ODAD2: primary ciliary dyskinesia 23 (OMIM:615451)
- UCP3: inherited obesity (OMIM:601665)
- MIEF2: combined oxidative phosphorylation deficiency 49 (OMIM:619024)
- SLC19A2 (solute carrier family 19 member 2): thiamine-responsive megaloblastic anemia syndrome (OMIM:249270)
- G6PC1: glycogen storage disease due to glucose-6-phosphatase deficiency type IA (OMIM:232200)
- ATP7B: Wilson disease (OMIM:277900)
- RSPH1: primary ciliary dyskinesia 24 (OMIM:615481)
- MED11: neurodegeneration with developmental delay, early respiratory failure, myoclonic seizures, and brain abnormalities (OMIM:620327)
- CABP2: autosomal recessive nonsyndromic hearing loss 93 (OMIM:614899)
- MSH6: mismatch repair cancer syndrome 3 (OMIM:619097)
- RIPOR2: autosomal recessive nonsyndromic hearing loss 104 (OMIM:616515)
- PTCH2: medulloblastoma (OMIM:155255)
- LDHD: Lactic Aciduria due to D-Lactic Acid (OMIM:245450)
- NDUFS7: mitochondrial complex I deficiency, nuclear type 3 (OMIM:618224)
- C2orf69: combined oxidative phosphorylation deficiency 53 (OMIM:619423)
- ABCA2: intellectual developmental disorder with poor growth and with or without seizures or ataxia (OMIM:618808)
- CACNA2D1 (calcium voltage-gated channel auxiliary subunit alpha2delta 1): developmental and epileptic encephalopathy 110 (OMIM:620149)
- DNAJC3: juvenile-onset diabetes mellitus-central and peripheral neurodegeneration syndrome (OMIM:616192)
- GFPT1: congenital myasthenic syndrome 4C (OMIM:608931); congenital myasthenic syndrome 12 (OMIM:610542)
- SMN1: spinal muscular atrophy, type III (OMIM:253400); spinal muscular atrophy, type 1 (OMIM:253300); spinal muscular atrophy, type IV (OMIM:271150); 1 more
- ITGA8: renal hypodysplasia/aplasia 1 (OMIM:191830)
- PRORP: combined oxidative phosphorylation deficiency 54 (OMIM:619737)
- SUGCT (succinyl-CoA:glutarate-CoA transferase): glutaric acidemia type 3 (OMIM:231690)
- ALS2: juvenile primary lateral sclerosis (OMIM:606353); amyotrophic lateral sclerosis type 2, juvenile (OMIM:205100); infantile-onset ascending hereditary spastic paralysis (OMIM:607225)
- EIF2B1 (eukaryotic translation initiation factor 2B subunit alpha): leukoencephalopathy with vanishing white matter 1 (OMIM:603896)
- ANK1: hereditary spherocytosis type 1 (OMIM:182900)
- RNH1 (ribonuclease/angiogenin inhibitor 1): encephalitis, acute, infection-induced, susceptibility to, 12 (OMIM:620461)
- TMEM222: neurodevelopmental disorder with motor and speech delay and behavioral abnormalities (OMIM:619470)
- UNC80: hypotonia, infantile, with psychomotor retardation and characteristic facies 2 (OMIM:616801)
- DCT: oculocutaneous albinism type 8 (OMIM:619165)
- PKD1L1 (polycystin 1 like 1, transient receptor potential channel interacting): heterotaxy, visceral, 8, autosomal (OMIM:617205)
- TK2: autosomal recessive progressive external ophthalmoplegia with mitochondrial DNA deletions 3 (OMIM:617069); mitochondrial DNA depletion syndrome, myopathic form (OMIM:609560)
- CACNA1B: neurodevelopmental disorder with seizures and nonepileptic hyperkinetic movements (OMIM:618497)
- NEK9: NEK9-related lethal skeletal dysplasia (OMIM:617022); ARTHROGRYPOSIS, PERTHES DISEASE, AND UPWARD GAZE PALSY (OMIM:614262)
- SEC23B: congenital dyserythropoietic anemia type 2 (OMIM:224100)
- CYP4V2: Bietti crystalline corneoretinal dystrophy (OMIM:210370)
- PRDM12: congenital insensitivity to pain-hypohidrosis syndrome (OMIM:616488)
- PPARG: inherited obesity (OMIM:601665)
- PCNT: microcephalic osteodysplastic primordial dwarfism type II (OMIM:210720)
- GCK: permanent neonatal diabetes mellitus 1 (OMIM:606176)
- SH3PXD2B: Frank-Ter Haar syndrome (OMIM:249420)
- ATG5: spinocerebellar ataxia, autosomal recessive 25 (OMIM:617584)
- LRBA: combined immunodeficiency due to LRBA deficiency (OMIM:614700)
- WIPI2: intellectual developmental disorder with short stature and variable skeletal anomalies (OMIM:618453)
- SLC7A6OS: epilepsy, progressive myoclonic, 12 (OMIM:619191)
- BCAS3: Hengel-Maroofian-Schols syndrome (OMIM:619641)
- FCHO1: immunodeficiency 76 (OMIM:619164)
- TPK1: childhood encephalopathy due to thiamine pyrophosphokinase deficiency (OMIM:614458)
- MRPS25: combined oxidative phosphorylation deficiency 50 (OMIM:619025)
- CPA6: familial temporal lobe epilepsy 5 (OMIM:614417); febrile seizures, familial, 11 (OMIM:614418)
- GP6: platelet-type bleeding disorder 11 (OMIM:614201)
- SLC25A22: developmental and epileptic encephalopathy, 3 (OMIM:609304)
- DHTKD1: 2-aminoadipic 2-oxoadipic aciduria (OMIM:204750)
- XYLT1: autosomal recessive inherited pseudoxanthoma elasticum (OMIM:264800); Desbuquois dysplasia 2 (OMIM:615777)
- CAPN15: oculogastrointestinal-neurodevelopmental syndrome (OMIM:619318)
- TMTC4: hearing loss, autosomal recessive 122 (OMIM:620714)
- F11: congenital factor XI deficiency (OMIM:612416)
- CYP2D6 (cytochrome P450 family 2 subfamily D member 6 (gene/pseudogene)): Poor Drug Metabolism, CYP2D6-Related (OMIM:608902)
- MED27: neurodevelopmental disorder with spasticity, cataracts, and cerebellar hypoplasia (OMIM:619286)
- RNASET2: cystic leukoencephalopathy without megalencephaly (OMIM:612951)
- PDSS1: deafness-encephaloneuropathy-obesity-valvulopathy syndrome (OMIM:614651)
- FBLN5: cutis laxa, autosomal recessive, type 1A (OMIM:219100)
- ACADSB: 2-methylbutyryl-CoA dehydrogenase deficiency (OMIM:610006)
- FAM149B1: Joubert syndrome 36 (OMIM:618763)
- RBSN: congenital myelofibrosis with anemia, neutropenia, developmental delay, and ocular abnormalities (OMIM:620939); Kariminejad neurodevelopmental syndrome (OMIM:620937)
- TMEM132E: hearing loss, autosomal recessive 99 (OMIM:618481)
- DONSON: microcephaly, short stature, and limb abnormalities (OMIM:617604); Meier-Gorlin syndrome 10 (OMIM:621528); microcephaly-micromelia syndrome (OMIM:251230)
- CENPE: microcephaly 13, primary, autosomal recessive (OMIM:616051)
- PTPMT1: neurodevelopmental disorder with ataxia and brain abnormalities (OMIM:621199)
- B3GALT6: Al-Gazali Syndrome (OMIM:609465); spondyloepimetaphyseal dysplasia with joint laxity, type 1, with or without fractures (OMIM:271640, 20/20); Ehlers-Danlos syndrome, spondylodysplastic type, 2 (OMIM:615349)
- TSEN2: pontocerebellar hypoplasia type 2B (OMIM:612389)
- COX10: mitochondrial complex IV deficiency, nuclear type 3 (OMIM:619046); mitochondrial complex IV deficiency, nuclear type 1 (OMIM:220110)
- KIF26A: cortical dysplasia, complex, with other brain malformations 11 (OMIM:620156)
- MAN2B2: Congenital disorder of glycosylation, type 1EE (OMIM:621140)
- EDARADD: ectodermal dysplasia 10B, hypohidrotic/hair/tooth type, autosomal recessive (OMIM:224900); ectodermal dysplasia 11B, hypohidrotic/hair/tooth type, autosomal recessive (OMIM:614941)
- RTN2: neuronopathy, distal hereditary motor, autosomal recessive 11, with spasticity (OMIM:620854)
- RIC1: Catifa syndrome (OMIM:618761)
- SP7: osteogenesis imperfecta type 12 (OMIM:613849)
- NAV3: neurodevelopmental disorder with poor or absent speech, dysmorphic facies, and behavioral abnormalities (OMIM:621182)
- SLC25A15: ornithine translocase deficiency (OMIM:238970)
- IFNAR2: immunodeficiency 45 (OMIM:616669)
